Organism: Homo sapiens
Source: PanelApp Australia gene panels (green: diagnostic grade; amber: borderline; red: low evidence) (part 2 of 6)

Genes on the panel, continued:
- CFC1: red, (monoallelic; Heterotaxy, visceral, 2, autosomal MIM#605376)
- CFD: green, (biallelic; Complement factor D deficiency, MIM#	613912) PMID:11457876 PMID:16527897
- CFH: green, (biallelic; Complement factor H deficiency, MIM# 609814)
- CFHR1: red, (biallelic; Haemolytic uraemic syndrome)
- CFHR3: red, (biallelic; Haemolytic uraemic syndrome)
- CFHR4: red, (unknown; Hemolytic-uremic syndrome, atypical, susceptibility to)
- CFHR5 (complement factor H related 5): red, (monoallelic; Haemolytic uraemic syndrome)
- CFI: green, (biallelic; Complement factor I deficiency MIM#610984)
- CFL2: red, (biallelic; Nemaline myopathy 7, autosomal recessive, MIM# 610687)
- CFP: green, (x-linked; Properdin deficiency, X-linked, MIM#312060)
- CFTR: green, (biallelic; Cystic fibrosis, MIM#219700)
- CHAT: green, (biallelic; Congenital myasthenic syndrome, MIM#254210)
- CHD2: red, (monoallelic; Epileptic encephalopathy, childhood-onset (MIM # 615369))
- CHD7: red, (monoallelic; CHARGE syndrome, MIM# 214800)
- CHEK2: red, (monoallelic; Breast cancer, susceptibility to)
- CHKB (choline kinase beta): red, (biallelic; Muscular dystrophy, congenital, megaconial type, MIM# 602541)
- CHM: red, (x-linked; Choroideraemia MIM#303100)
- CHRM2: red, (monoallelic; Cardiomyopathy, dilated)
- CHRNA1: green, (biallelic; Myasthenic syndrome, congenital, 1A, slow-channel, MIM# 601462; Myasthenic syndrome, congenital, 1B, fast-channel , MIM#608930) PMID:30808424
- CHRNA2: red, (monoallelic; Epilepsy)
- CHRNB1: green, (biallelic; Myasthenic syndrome, congenital, 2C, associated with acetylcholine receptor deficiency, MIM# 	616314; Congenital myasthenic syndrome)
- CHRND: green, (biallelic; Myasthenic syndrome, congenital, 3B, fast-channel, MIM#616322; Myasthenic syndrome, congenital, 3C, associated with acetylcholine receptor deficiency, MIM#61632) PMID:30808424
- CHRNE: green, (biallelic; Myasthenic syndrome, congenital, 4B, fast-channel, 616324; Myasthenic syndrome, congenital, 4C, associated with acetylcholine receptor deficiency, 608931)
- CHRNG: red, (biallelic; Escobar syndrome, MIM# 265000; Multiple pterygium syndrome, lethal type, MIM# 253290)
- CHST3: red, (biallelic; Larsen syndrome)
- CHSY1: red, (biallelic; Temtamy preaxial brachydactyly syndrome)
- CIB2: green, (biallelic; Deafness, autosomal recessive 48, MIM# 609439) PMID:27344577 PMID:26473954
- CIITA: green, (biallelic; Bare Lymphocyte Syndrome, type II, complementation group A MIM# 209920)
- CISD2: red, (biallelic; Wolfram syndrome)
- CITED2: red, (monoallelic; Congenital heart defects)
- CLCN1: red, (both monoallelic and biallelic; Myotonia congenita, recessive, MIM# 255700; Myotonia congenita, dominant, MIM# 160800)
- CLCN5: red, (x-linked; Dent disease, MIM#300009)
- CLCN7: green, (biallelic; Osteopetrosis, autosomal recessive 4, MIM# 611490)
- CLDN1: red, (biallelic; Ichthyosis, leukocyte vacuoles, alopecia, and sclerosing cholangitis)
- CLDN14: green, (biallelic; Deafness, autosomal recessive 29, MIM# 614035)
- CLDN19 (claudin 19): red, (biallelic; Deafness, autosomal recessive 116 MIM#619093)
- CLDN9 (claudin 9): red, (biallelic; Deafness, autosomal recessive 116  MIM#619093)
- CLMP: red, (biallelic; Congenital short-bowel syndrome)
- CLN3: amber, (biallelic; Ceroid lipofuscinosis, neuronal, 3, MIM# 204200)
- CLN5 (CLN5 lysosomal BMP synthase): amber, (biallelic; Ceroid lipofuscinosis, neuronal, 5, MIM# 256731; MONDO:0009745)
- CLN6: amber, (biallelic; Ceroid lipofuscinosis, neuronal, 6, MIM# 601780) PMID:33242182
- CLN8: red, (biallelic; Ceroid lipofuscinosis, neuronal, 8, MIM# 600143; Ceroid lipofuscinosis, neuronal, 8, Northern epilepsy variant, MIM# 610003) PMID:33242182
- CLPP: green, (biallelic; Perrault syndrome 3, MIM# 614129) PMID:25254289 PMID:27087618
- CLRN1: red, (biallelic; Usher syndrome, type 3A, MIM# 276902)
- CNGB3: red, (biallelic; Achromatopsia 3, MIM# 262300)
- CNTNAP2: red, (unknown; Autism spectrum disorder)
- COCH (cochlin): green, (biallelic; Deafness, autosomal recessive 110, MIM# 618094) PMID:21046548 PMID:26256111
- COG4: red, (biallelic; Congenital disorder of glycosylation, type IIj)
- COG5 (component of oligomeric golgi complex 5): red, (biallelic; Congenital disorder of glycosylation, type IIi, MIM# 613612) PMID:32174980 PMID:23228021
- COG7: red, (biallelic; Congenital disorder of glycosylation, type IIe)
- COL11A1: green, (monoallelic; Stickler syndrome, type II, MIM# 604841)
- COL11A2: green, (biallelic; Deafness, autosomal recessive 53, MIM# 609706)
- COL13A1: green, (biallelic; Myasthenic syndrome, congenital, 19, MIM#	616720)
- COL17A1: red, (biallelic; Epidermolysis bullosa, junctional 4, intermediate MIM#619787)
- COL1A1: green, (monoallelic; Osteogenesis imperfecta, type I, MIM#166200)
- COL1A2: green, (monoallelic; Osteogenesis imperfecta, type II , MIM#166210)
- COL2A1 (collagen type II alpha 1 chain): green, (monoallelic; Stickler syndrome, type I, MIM# 108300)
- COL3A1: amber, (monoallelic; Ehlers-Danlos syndrome, vascular type, MIM# 130050)
- COL4A3: green, (biallelic; Alport syndrome 2, autosomal recessive, MIM# 203780)
- COL4A4: green, (biallelic; Alport syndrome 2, autosomal recessive MIM#203780)
- COL4A5: green, (x-linked; Alport syndrome 1, X-linked, MIM# 301050)
- COL4A6: red, (x-linked; Deafness, X-linked 6 MIM#300914)
- COL5A1 (collagen type V alpha 1 chain): red, (monoallelic; Ehlers-Danlos syndrome, classic type, 1, MIM# 130000; Fibromuscular dysplasia, multifocal, MIM# 619329)
- COL5A2: red, (monoallelic; Ehlers-Danlos syndrome, classic type, 2 MIM#130010)
- COL6A1: red, (both monoallelic and biallelic; Bethlem myopathy MIM#158810; Ullrich congenital muscular dystrophy MIM#254090)
- COL6A2: red, (both monoallelic and biallelic; Bethlem myopathy 1 MIM#158810; Ullrich congenital muscular dystrophy 1 MIM#254090)
- COL6A3: red, (both monoallelic and biallelic; Bethlem myopathy 1 MIM#158810; Dystonia 27 MIM#616411)
- COL7A1: red, (both monoallelic and biallelic; EBD inversa, MIM# 226600; EBD, Bart type MIM# 132000 EBD, localisata variant)
- COL9A1 (collagen type IX alpha 1 chain): green, (biallelic; Stickler syndrome, type IV, MIM#614134)
- COL9A2: green, (biallelic; Stickler syndrome, type V, MIM# 614284)
- COL9A3: green, (biallelic; Stickler syndrome, type VI, MIM# 620022)
- COLQ (collagen like tail subunit of asymmetric acetylcholinesterase): green, (biallelic; Congenital myasthenic syndrome, MIM#603034)
- COQ2 (coenzyme Q2, polyprenyltransferase): green, (biallelic; Coenzyme Q10 deficiency, primary, 1, MIM#	607426)
- COQ4: green, (biallelic; Coenzyme Q10 deficiency, primary, 7, MIM#	616276)
- COQ6: green, (biallelic; Coenzyme Q10 deficiency, primary, 6, MIM#	614650)
- COQ7: amber, (biallelic; Coenzyme Q10 deficiency, primary, 8, MIM# 	616733)
- COQ8A (coenzyme Q8A): green, (biallelic; Coenzyme Q10 deficiency, primary, 4, MIM#	612016) PMID:32337771
- COQ8B: red, (biallelic; Nephrotic syndrome, type 9, MIM#	615573)
- COQ9: red, (biallelic; Coenzyme Q10 deficiency, primary, 5	, MIM#614654)
- CORO1A: green, (biallelic; Immunodeficiency 8 MIM# 615401)
- COX4I2: red, (biallelic; Exocrine pancreatic insufficiency, dyserythropoietic anemia, and calvarial hyperostosis)
- CP (ceruloplasmin): amber, (biallelic; Aceruloplasminaemia, MIM#604290)
- CPAP: red, (biallelic; Primary microcephaly)
- CPOX: red, (monoallelic; Coproporphyria; Coproporphyria	, MIM#121300)
- CPS1: green, (biallelic; Carbamoylphosphate synthetase I deficiency, MIM#237300) PMID:28281899
- CPT1A: green, (biallelic; Carnitine palmitoyltransferase I deficiency, MIM#255120) PMID:32885845
- CPT2: green, (biallelic; CPT II deficiency, infantile 600649; CPT II deficiency, lethal neonatal 608836) PMID:32885845
- CPZ (carboxypeptidase Z): red, (monoallelic; Autism)
- CR2: red, (biallelic; Immunodeficiency, common variable, 7, MIM# 614699)
- CREBBP: red, (monoallelic; Rubinstein-Taybi syndrome 1, MIM# 180849; Menke-Hennekam syndrome 1, MIM# 618332)
- CRELD1: red, (monoallelic; Cardiac atrioventricular septal defect)
- CRLF1: red, (biallelic; Cold-induced sweating syndrome 1, MIM# 272430)
- CRPPA: red, (biallelic; Muscular dystrophy-dystroglycanopathy (congenital with brain and eye anomalies), type A, 7, MIM# 614643 Muscular dystrophy-dystroglycanopathy (limb-girdle), typ)
- CRTAP: green, (biallelic; Osteogenesis imperfecta, type VII, MIM# MIM#610682)
- CRYAB: red, (monoallelic; Cardiomyopathy, dilated, 1II MIM#615184)
- CRYM: red, (monoallelic; Deafness, autosomal dominant 40	MIM#616357)
- CSF1R: red, (monoallelic; Leukoencephalopathy, diffuse hereditary, with spheroids)
- CSF2RA: red, (biallelic; Surfactant metabolism dysfunction, pulmonary, 4, MIM# 300770) PMID:25425184 PMID:18955570
- CSF2RB: red, (biallelic; Pulmonary alveolar proteinosis)
- CSF3R: green, (biallelic; Neutropenia, severe congenital, 7, autosomal recessive	, MIM#617014)
- CSRP3: red, (monoallelic; Cardiomyopathy, dilated, 1M; Cardiomyopathy, familial hypertrophic, 12)
- CSTA: red, (biallelic; Exfoliative ichthyosis)
- CSTB: red, (biallelic; Epilepsy, progressive myoclonic 1A (Unverricht and Lundborg), MIM# 254800)
- CTC1: red, (biallelic; Cerebroretinal microangiopathy with calcifications and cysts, MIM# 612199)
- CTDP1 (CTD phosphatase 1): red, (biallelic; Congenital cataracts - facial dysmorphism - neuropathy)
- CTF1: red, (unknown; Cardiomyopathy, dilated)
- CTNS: green, (biallelic; Cystinosis, nephropathic MIM#219800)
- CTPS1: green, (biallelic; Immunodeficiency 24, MIM#	615897)
- CTR9: red, (monoallelic; Wilms tumour predisposition)
- CTSD: red, (biallelic; Ceroid lipofuscinosis, neuronal, 10, MIM# 610127)
- CTSK: red, (biallelic; Pycnodysostosis - MIM#265800)
- CUBN: green, (biallelic; Megaloblastic anaemia-1, Finnish type, MIM#261100)
- CUL3: green, (monoallelic; Pseudohypoaldosteronism, type IIE 614496)
- CUL7: red, (biallelic; 3-M syndrome 1, MIM# 273750)
- CXCR4: green, (monoallelic; WHIM syndrome 1, MIM#	193670)
- CYB561: green, (biallelic; Orthostatic hypotension 2, MIM#	618182) PMID:29343526 PMID:31822578
- CYBA: green, (biallelic; Chronic granulomatous disease, MIM#233690)
- CYBB: green, (x-linked; Chronic granulomatous disease, MIM#306400)
- CYBC1: green, (biallelic; Chronic granulomatous disease 5, autosomal recessive, MIM# 618935) PMID:30361506 PMID:30312704
- CYCS: red, (monoallelic; Thrombocytopenia 4)
- CYP11A1: green, (biallelic; Adrenal insufficiency, congenital, with 46XY sex reversal, partial or complete, MIM#613743)
- CYP11B1: green, (biallelic; Adrenal hyperplasia, congenital, due to 11-beta-hydroxylase deficiency, MIM#202010) PMID:27928728
- CYP11B2: green, (biallelic; Hypoaldosteronism, congenital, due to CMO I deficiency, MIM#	203400; Hypoaldosteronism, congenital, due to CMO II deficiency, MIM#	610600)
- CYP17A1 (cytochrome P450 family 17 subfamily A member 1): green, (biallelic; 17,20-lyase deficiency, isolated	, MIM#202110)
- CYP21A2: green, (biallelic; Adrenal hyperplasia, congenital, due to 21-hydroxylase deficiency, MIM#201910)
- CYP27A1: green, (biallelic; Cerebrotendinous xanthomatosis, MIM# 213700)
- CYP27B1: green, (biallelic; Vitamin D-dependent rickets, type I MIM#264700)
- CYP2R1: green, (biallelic; Rickets due to defect in vitamin D 25-hydroxylation deficiency MIM#600081) PMID:15128933 PMID:28548312
- CYP4F22: red, (biallelic; Ichthyosis, congenital, autosomal recessive 5, MIM# 604777)
- CYP7A1: red, (biallelic; Hypercholesterolemia due to cholesterol 7alpha-hydroxylase deficiency)
- CYP7B1: green, (biallelic; Bile acid synthesis defect, congenital, 3, MIM# 613812) PMID:24658845 PMID:31337596
- D2HGDH: red, (biallelic; D-2-hydroxyglutaric aciduria MIM#600721)
- DAG1: red, (biallelic; Muscular dystrophy-dystroglycanopathy (limb-girdle), type C, 9)
- DAPK3 (death associated protein kinase 3): red, (monoallelic; Congenital heart disease)
- DBH: red, (biallelic; Dopamine beta-hydroxylase deficiency)
- DBT (dihydrolipoamide branched chain transacylase E2): green, (biallelic; Maple syrup urine disease, MIM#248600)
- DCLRE1C: green, (biallelic; Severe combined immunodeficiency, Athabascan type MIM# 602450; Omenn syndrome, MIM# 603554)
- DCTN1: red, (monoallelic; Amyotrophic lateral sclerosis)
- DCX: red, (x-linked; Lissencephaly, X-linked, MIM# 300067; Subcortical laminal heterotopia, X-linked 300067)
- DDB2: red, (biallelic; Xeroderma pigmentosum, group E, DDB-negative subtype, MIM# 278740) PMID:32530099 PMID:32228487
- DDC: green, (biallelic; Aromatic L-amino acid decarboxylase deficiency, MIM#608643)
- DDHD1: red, (biallelic; Spastic paraplegia)
- DDOST: red, (biallelic; Congenital disorder of glycosylation, type Ir)
- DDR2: red, (both monoallelic and biallelic; Spondylometaepiphyseal dysplasia, short limb-hand type, MIM#271665; Warburg-Cinotti syndrome, MIM# 618175)
- DECR1: red, (biallelic; 2,4-Dienoyl-CoA reductase deficiency)
- DES: red, (monoallelic; Cardiomyopathy, dilated, 1I, MIM# 604765)
- DGAT1: green, (biallelic; Diarrhea 7, protein-losing enteropathy type , MIM#	615863)
- DGKE: red, (biallelic; Haemolytic uraemic syndrome, atypical)
- DGUOK: red, (biallelic; Mitochondrial DNA depletion syndrome 3 (hepatocerebral type), MIM# 251880)
- DHCR24: red, (biallelic; Desmosterolosis)
- DHCR7: green, (biallelic; Smith-Lemli-Opitz syndrome, MIM#270400)
- DHFR: green, (biallelic; Megaloblastic anaemia due to dihydrofolate reductase deficiency, MIM# 613839)
- DIABLO: red, (monoallelic; Deafness, autosomal dominant)
- DIAPH1: red, (both monoallelic and biallelic; Seizures, cortical blindness, microcephaly syndrome, MIM# 616632; Deafness, autosomal dominant 1, with or without thrombocytopenia, MIM# 124900)
- DICER1: green, (monoallelic; DICER1 syndrome, MONDO:0017288)
- DKC1: red, (x-linked; Dyskeratosis congenita, X-linked, MIM#	305000)
- DLAT: green, (biallelic; Pyruvate dehydrogenase E2 deficiency, MIM#	245348)
- DLC1 (DLC1 Rho GTPase activating protein): red, (monoallelic; Congenital heart disease)
- DLD: red, (biallelic; Maple syrup urine disease, type III, MIM#246900)
- DLL3: red, (biallelic; Spondylocostal dysostosis 1, autosomal recessive, MIM# 277300)
- DMD: amber, (x-linked; Duchenne muscular dystrophy MIM#310200) PMID:36278620 PMID:36152336
- DMP1: green, (biallelic; Hypophosphatemic rickets MIM#241520)
- DMPK: red, (monoallelic; Myotonic dystrophy 1, MIM# 160900)
- DMXL2: red, (biallelic; Developmental and epileptic encephalopathy 81, MIM#618663)
- DNAAF1: red, (biallelic; Ciliary dyskinesia, primary, 13, MIM# 613193)
- DNAAF11: red, (biallelic; Ciliary dyskinesia, primary, 19, MIM# 614935)
- DNAAF19: red, (biallelic; Primary ciliary dyskinesia)
- DNAAF2: red, (biallelic; Primary ciliary dyskinesia)
- DNAAF3 (dynein axonemal assembly factor 3): red, (biallelic; Primary ciliary dyskinesia)
- DNAAF5: red, (biallelic; Primary ciliary dyskinesia)
- DNAH11: red, (biallelic; Ciliary dyskinesia, primary, 7, with or without situs inversus, MIM#611884)
- DNAH5: red, (biallelic; Ciliary dyskinesia, primary, 3, with or without situs inversus, MIM# 608644)
- DNAI1: red, (biallelic; Ciliary dyskinesia, primary, 1, with or without situs inversus, MIM# 244400)
- DNAI2: red, (biallelic; Primary ciliary dyskinesia)
- DNAJB6: red, (monoallelic; Muscular dystrophy, limb-girdle, autosomal dominant 1 MIM#603511)
- DNAJC12: green, (biallelic; Hyperphenylalaninemia, mild, non-BH4-deficient, MIM#617384)
- DNAJC19: red, (biallelic; 3-methylglutaconic aciduria, type V)
- DNAJC21: green, (biallelic; Bone marrow failure syndrome 3, MIM#	617052) PMID:29700810 PMID:28062395
- DNAJC5: red, (monoallelic; Neuronal ceroid lipofuscinosis, adult-onset)
- DNAL1: red, (biallelic; Primary ciliary dyskinesia)
- DNASE2: green, (biallelic; Autoinflammatory-pancytopenia syndrome, MIM# 619858) PMID:29259162 PMID:31775019
- DNM2: red, (monoallelic; Charcot-Marie-Tooth disease, axonal type 2M, MIM# 606482 Charcot-Marie-Tooth disease, dominant intermediate B, MIM# 606482)
- DNMT3B (DNA methyltransferase 3 beta): green, (biallelic; Immunodeficiency-centromeric instability-facial anomalies syndrome 1, MIM# 242860)
- DOCK2: green, (biallelic; Immunodeficiency 40 MIM# 616433) PMID:26083206 PMID:29204803
- DOCK8: green, (biallelic; Hyper-IgE syndrome, MIM#243700)
- DOK7: green, (biallelic; Congenital myasthenic syndrome, MIM# 254300)
- DOLK: red, (biallelic; Congenital disorder of glycosylation, type Im, MIM# 610768; DK1-CDG, MONDO:0012556) PMID:30653653 PMID:22242004
- DPAGT1: green, (biallelic; Congenital disorder of glycosylation, type Ij, MIM# 608093; DPAGT1-CDG MONDO:0011964)
- DPM1: red, (biallelic; Congenital disorder of glycosylation, type Ie)
- DPP6: red, (monoallelic; Ventricular fibrillation, paroxysmal familial, 2)
- DPYD: red, (biallelic; Dihydropyrimidine dehydrogenase deficiency)
- DSC2: amber, (both monoallelic and biallelic (but biallelic mutations cause a more severe disease form); Arrhythmogenic right ventricular dysplasia 11, MIM# 610476; Arrhythmogenic right ventricular dysplasia 11 with mild palmoplantar keratoderma and woolly hair, MI)
- DSG2: amber, (monoallelic; Arrhythmogenic right ventricular dysplasia 10, MIM# 610193)
- DSP: amber, (biallelic; Arrhythmogenic right ventricular dysplasia 8, MIM# 607450)
- DTHD1: red, (monoallelic; Leber congenital amaurosis with myopathy)
- DTNA: red, (monoallelic; Left ventricular noncompaction 1)
- DTNBP1 (dystrobrevin binding protein 1): red, (biallelic; Hermansky-Pudlak syndrome 7)
- DUOX2: green, (biallelic; Thyroid dyshormonogenesis 6, MIM# 607200)
- DUOXA2: green, (biallelic; Thyroid dyshormonogenesis 5, MIM# 274900)
- DYSF (dysferlin): red, (biallelic; Miyoshi muscular dystrophy 1 254130; Muscular dystrophy, limb-girdle, autosomal recessive 2 253601)
- ECE1: red, (monoallelic; Hirschsprung disease)
- ECHS1: green, (biallelic; Mitochondrial short-chain enoyl-CoA hydratase 1 deficiency MIM# 616277) PMID:32642440
- EDA: red, (x-linked; Ectodermal dysplasia 1, hypohidrotic, X-linked MIM#305100; Tooth agenesis, selective, X-linked 1 MIM#313500)
- EDAR: red, (biallelic; autosomal dominant hypohidrotic ectodermal dysplasia MONDO:0015884; autosomal recessive hypohidrotic ectodermal dysplasia MONDO:0016619)
- EDARADD: red, (both monoallelic and biallelic (but biallelic mutations cause a more severe disease form); autosomal dominant hypohidrotic ectodermal dysplasia MONDO:0015884; autosomal recessive hypohidrotic ectodermal dysplasia MONDO:0016619)
- EDN3: green, (biallelic; Waardenburg syndrome, type 4B, MIM# 613265)
- EDNRB: green, (both monoallelic and biallelic; Waardenburg syndrome, type 4A, MIM# 277580)
- EFEMP2: red, (biallelic; Cutis laxa, autosomal recessive, type IB)
- EFHC1: red, (monoallelic; {Myoclonic epilepsy, juvenile, susceptibility to, 1}, 254770; {Epilepsy, juvenile absence, susceptibility to, 1}, 607631) PMID:33181902 PMID:28370826
- EFL1 (elongation factor like GTPase 1): green, (biallelic; Shwachman-Diamond syndrome 2, MIM#	617941)
- EFTUD2: red, (monoallelic; Mandibulofacial dysostosis, Guion-Almeida type, MIM# 610536)
- EGR2: red, (both monoallelic and biallelic; Charcot-Marie-Tooth disease, type 1D 607678; Dejerine-Sottas disease 145900)
- EIF2AK3: green, (biallelic; Wolcott-Rallison syndrome, MIM#226980)
- EIF2B1: red, (biallelic; Leukoencephalopathy with vanishing white matter)
- ELANE: green, (monoallelic; Neutropenia, congenital, MIM#202700)
- ELN: red, (monoallelic; cutis laxa, autosomal dominant 1 MONDO:0007411; supravalvular aortic stenosis MONDO:0008504)
- ELP1: red, (both monoallelic and biallelic; Dysautonomia, familial MIM#223900; paediatric medulloblastoma)
- EMD: red, (x-linked; Emery-Dreifuss muscular dystrophy 1, X-linked MIM#310300)
- ENG: green, (monoallelic; Telangiectasia, hereditary hemorrhagic, type 1 MIM#187300) PMID:32894695
- ENPP1: green, (biallelic; Arterial calcification, generalized, of infancy, 1, MIM# 208000; Hypophosphatemic rickets, autosomal recessive, 2, MIM# 613312)
- EPB42: red, (monoallelic; Spherocytosis)
- EPCAM: red, (monoallelic; Lynch syndrome)
- EPHX1 (epoxide hydrolase 1): red, (biallelic; Hypercholanemia, familial)
- EPM2A: red, (biallelic; Lafora disease MONDO:0009697)
- EPS8: green, (biallelic; Autosomal recessive nonsyndromic hearing loss 102, MIM#600205, MONDO:0014428)
- EPS8L2: red, (biallelic; Deafness, MIM#617637)
- ERBB3: red, (biallelic; Lethal congenital contractural syndrome 2)
- ERCC1: red, (biallelic; Xeroderma pigmentosum)
- ERCC2: red, (biallelic; Xeroderma pigmentosum, group D, MIM# 278730)
- ERCC3: red, (biallelic; Xeroderma pigmentosum)
- ERCC4: green, (biallelic; Fanconi anemia, complementation group Q, MIM# 615272)
- ERCC5: red, (biallelic; Cerebrooculofacioskeletal syndrome 3, MIM# 616570 MONDO:0014696; Xeroderma pigmentosum, group G/Cockayne syndrome, MIM# 278780 MONDO:0010216)
- ERCC6: red, (biallelic; Cerebrooculofacioskeletal syndrome 1, MIM# 214150 MONDO:0008955; Cockayne syndrome, type B, MIM# 133540 MONDO:0019570)
- ERCC6L2: amber, (biallelic; Bone marrow failure syndrome 2, MIM#	615715) PMID:24507776 PMID:27185855
- ERCC8: red, (biallelic; Cockayne syndrome, type A, MIM# 216400; MONDO:0019569)
- ESCO2: red, (biallelic; Juberg-Hayward syndrome, MIM# 216100; Roberts-SC phocomelia syndrome, MIM#268300)
- ESPN: green, (biallelic; Deafness, autosomal recessive 36, MIM# 609006) PMID:26445815 PMID:28281779
- ESRRB: green, (biallelic; Deafness, autosomal recessive 35, MIM#608565)
- ETFA: green, (biallelic; Glutaric acidaemia IIA, MIM#231680) PMID:31904027
- ETFB: green, (biallelic; Glutaric acidemia IIB, MIM#231680)
- ETFDH: green, (biallelic; Glutaric acidemia IIC, MIM#231680) PMID:31904027
- ETHE1: green, (biallelic; Ethylmalonic encephalopathy, MIM#602473)
- EVC: red, (biallelic; Ellis-van Creveld syndrome, MIM# 225500)
- EVC2: red, (both monoallelic and biallelic; Ellis-van Creveld syndrome, MIM# 225500; Weyers acrofacial dysostosis, MIM# 193530)
- EXT1 (exostosin glycosyltransferase 1): red, (monoallelic; Exostoses, multiple, type 1, MIM# 133700)
- EXT2: red, (both monoallelic and biallelic; Seizures, scoliosis, and macrocephaly syndrome, MIM#616682)
- EYA1: red, (monoallelic; Anterior segment anomalies with or without cataract MIM#602588; Branchiootic syndrome 1 MIM#602588)
- EYA4: red, (monoallelic; Deafness, autosomal dominant 10, MIM# 601316)
- EZH2: red, (monoallelic; Weaver syndrome MIM#277590)
- F10: green, (biallelic; Factor X deficiency, MIM#	227600)
- F11 (coagulation factor XI): red, (both monoallelic and biallelic; Factor XI deficiency, autosomal dominant 612416; Factor XI deficiency, autosomal recessive, MIM#612416)
- F13A1: green, (biallelic; Factor XIIIA deficiency, MIM#	613225)
- F13B: green, (biallelic; Factor XIIIB deficiency, MIM#613235)
- F2: red, (both monoallelic and biallelic; Dysprothrombinemia MIM#613679; Hypoprothrombinemia MIM#613679)
- F5: red, (both monoallelic and biallelic; Factor V deficiency, MIM# 227400 MONDO:0009210; Thrombophilia due to activated protein C resistance, MIM# 188055 MONDO:0008560)
- F7: green, (biallelic; Factor VII deficiency MIM# 227500)
- F8: amber, (x-linked; Haemophilia A, MIM#306700)
- F9: green, (x-linked; Haemophilia B, MIM#306900)
- FAAH2: red, (x-linked; Autism spectrum disorder)
- FAH: green, (biallelic; Tyrosinaemia, type I, MIM#276700)
- FAM111A: green, (monoallelic; Kenny-Caffey syndrome, type 2, MIM# 127000)
- FAM111B: red, (monoallelic; Hereditary fibrosing poikiloderma with tendon contracture, myopathy, and pulmonary fibrosis)
- FAM161A: red, (biallelic; Retinitis pigmentosa 28, 606068)
- FAM20C: red, (biallelic; Raine syndrome, MIM# 259775)
- FANCA: green, (biallelic; Fanconi anaemia, complementation group A, MIM# 227650; MONDO:0009215)
- FANCB: green, (x-linked; Fanconi anaemia, complementation group B, MIM# 300514)
- FANCC: green, (biallelic; Fanconi anemia, complementation group C, MIM# 227645; MONDO:0009213)
- FANCD2: green, (biallelic; Fanconi anaemia, complementation group D2, MIM# 227646; MONDO:0009214)
- FANCE: red, (biallelic; Fanconi anaemia; Fanconi anaemia, MIM#600901)
- FANCF: red, (biallelic; Fanconi anaemia, MIM#603467; Fanconi anaemia)
- FANCG: green, (biallelic; Fanconi anaemia, MIM#614082)
- FANCI: green, (biallelic; Fanconi anaemia, MIM#609053)
- FANCL: red, (biallelic; Fanconi anaemia; Fanconi anaemia, MIM#614083)
- FANCM: red, (biallelic; Fanconi anaemia)
- FAS: red, (both monoallelic and biallelic; Autoimmune lymphoproliferative syndrome, type IA, MIM#	601859)
- FBLN5: red, (monoallelic; Age-related macular degeneration; Cutis laxa)
- FBN1: green, (monoallelic; Marfan syndrome, MIM# 154700)
- FBN2: red, (monoallelic; Contractural arachnodactyly, congenital MIM#121050) PMID:33571691
- FBP1: green, (biallelic; Fructose-1,6-bisphosphatase deficiency MIM# 229700)
- FCHO1: green, (biallelic; Immunodeficiency 76, MIM# 619164) PMID:32098969 PMID:30822429
- FECH: green, (biallelic; Protoporphyria, erythropoietic, 1, MIM#	177000)
- FERMT3: green, (biallelic; Leukocyte adhesion deficiency, type III, MIM#	612840)
- FGA: green, (biallelic; Afibrinogenemia, congenital (MIM#202400))
- FGB: green, (biallelic; Afibrinogenaemia, congenital, MIM# 202400)
- FGD1 (FYVE, RhoGEF and PH domain containing 1): red, (x-linked; Aarskog-Scott syndrome, MIM # 305400; Mental retardation, X-linked syndromic 16, MIM# 305400)
- FGD4: red, (biallelic; Charcot Marie Tooth disease, type 4H, MIM#609311)
- FGF23: green, (both monoallelic and biallelic; autosomal dominant hypophosphatemic rickets MONDO:0008660; familial hyperphosphatemic tumoral calcinosis/hyperphosphatemic hyperostosis syndrome MONDO:0100251)
- FGF3: green, (biallelic; Deafness, congenital with inner ear agenesis, microtia, and microdontia, MIM# 610706)
- FGFR1: red, (monoallelic; Encephalocraniocutaneous lipomatosis, somatic mosaic 613001; Hartsfield syndrome 615465)
- FGFR2: red, (monoallelic; Antley-Bixler syndrome without genital anomalies or disordered steroidogenesis,MIM# 207410; Apert syndrome, MIM# 101200)
- FGFR3: green, (monoallelic; Achondroplasia MONDO:0007037) PMID:34341520 PMID:31269546
- FGG: green, (biallelic; Afibrinogenemia, congenital, MIM# 202400)

Panel: Genomic newborn screening: BabyScreen+
This panel has been curated for use by the BabyScreen+ newborn screening project. Criteria used in condition selection: -Analytical validity:the variant spectrum is currently reliably detectable by accredited WGS pipelines. -Clinical validity: the gene-disease relationship is well established (generally corresponding to Strong/Definitive by ClinGen criteria) -Disease onset: exclusively or predominantly in childhood (<5 years) -Disease severity: causing significant morbidity or mortality -Diseases with an effective treatment available that alters the natural history of disease (e.g. medication, dietary supplement, enzyme replacement therapy, transplantation, gene therapy) Desirable: non-genetic confirmatory testing available Sources used in the development of this panel: gene lists developed by BabySeq, NC-Nexus, BeginNGS, BabyBeyond, Acute Care Additional Paediatric Findings, Guardian, Generation Study; additional resources rx-genes (PMID 33350578), TreatableID app (PMID 33845862), ClinGen Pediatric Actionability consensus assertions (definitive, strong and moderate; December 2022). Version 1.0 of the panel was used in the BabyScreen+ study (PMID 38275146, 41068466)
Parent terms: is a Screening
